microRNA set: negative regulation of bone mineralization involved in bone maturation (GO:1900158)
Species: Mus musculus
Database: miEAA, GO Annotations indirect mature

microRNAs (15):
mmu-miR-297a-5p, mmu-miR-329-3p, mmu-miR-34b-5p, mmu-miR-362-3p, mmu-miR-466f-3p, mmu-miR-466i-3p, mmu-miR-466q, mmu-miR-467f, mmu-miR-669c-3p, mmu-miR-677-5p, mmu-miR-6951-3p, mmu-miR-7013-3p, mmu-miR-7078-3p, mmu-miR-7116-3p, mmu-miR-9-5p
